Set: PMC7745030-41598 2020 78366 MOESM3 ESM.xlsx-S2-DE genes-Down-regulated
Species: Homo sapiens
Database: Enrichr library Rummagene signatures
Study: PMC7745030
Set type: gene sets mined from supplementary tables of open-access papers
Resource: https://rummagene.com/

Labelled down (1508):
DPM3, APBB1IP, NQO2, PYM1, FSCN1, CCT6A, TMEM45A, TPK1, TCF7, PPP1R3G, CDKN1C, GINS4, RPP25L, SLC12A9, AP2M1, COMMD8, HNF4G, EPHB1, ACE2, RBM38, METTL8, ST8SIA2, TIMM21, POLR2A, FCRLB,
AGMAT, PYCR3, DOHH, CPEB1, BHLHE41, IQSEC2, INO80E, PTPRE, G6PC3, HMOX1, BLOC1S1, PIEZO1, CSF3, SLC36A2, DNAJC5, SELPLG, ADAMTS12, PCYT1A, TK2, EIF6, ABCC9, KAZN, LMNB2, GFUS, ACLY,
CAMK2B, PCTP, SERPINB8, TMEM156, DTD1, GSTA1, NDUFAF8, ACTRT3, PHLDA2, RANBP17, AGXT2, NRIP1, SEC13, OCIAD2, KCNJ8, GATB, TXNDC15, ADAMTSL5, CNDP2, TMEM198, MLKL, LSM4, UFD1, EXOC3L4, CNTN3,
ADARB1, NME4, ABHD14A, RANBP1, TEFM, EHD1, TACC3, AR, CENPO, NDUFAB1, GPS1, TRAPPC5, CCT3, WT1, CAP2, PLEC, AURKA, OTUB2, LAPTM4A, IRF8, ACADL, ARSG, CCNYL3, AP1G2, MRPL15,
CD320, PEPD, EIF5AL1, UBE2J2, ST3GAL1, TGM2, AVEN, UGT3A1, PLK2, SH3RF2, TOLLIP, TUBB3, DTYMK, TLL2, RIOK3, FASTKD4, ALDH2, RXRA, ATG16L1, TBC1D22A, ANXA2, TTC29, GADD45GIP1, MTFR2, CYRIA,
CLCN4, NAA10, SHANK3, PPIL1, MPP1, FBXL6, LACTB, TCOF1, GET3, CRADD, MCTP2, MPP3, EVC, TIPE3, BIN1, CCDC51, IMPDH1, SERPINB6, ADPRH, CCNQ, EIF5A, CDCA3, ENO3, CHCHD5, PDE12,
SERPINF1, CALM1, LSM5, ABCB1, CYP4F11, FABP5P3, HK2, PPARGC1B, TIPE1, ST3GAL2, CCDC85B, CDCA5, TRIM8, SUV39H1, TPM1, EVI5L, SQOR, IKBKE, F8, STUB1, UGT3A2, RARRES1, IPO4, COQ2, CCDC22,
CCNYL2, ABHD16B, SDSL, DGKG, TMEM158, RBMS3, AOX1, IGFBP6, PITRM1, SEPHS2, COPZ2, CD151, COPS9, FOXQ1, FAM86B1, TMEM43, SCAMP2, GAB3, CCDC159, TXNL4A, THEM4, BAIAP2L2, HNF1A, DNAJC7, CHMP3,
EMP3, OAZ1, KCNIP3, ENTPD7, SPATA18, SLC4A2, NUDT8, AHNAK, CYBA, PRKAR2B, TANGO6, CRELD2, NABP2, ALOX5AP, PIP4K2A, CARD19, POLR3A, EPHA7, FLNA, RIN3, VPS33A, PALLD, FN1, TSPAN4, CRYZ,
PGAM1, NME1, GALNS, ACAP3, ZNF521, GSTA3, FBN2, CDCA7L, VPS18, SH3BP2, PYCARD, IGFBP3, ALYREF, UGT1A8, PIERCE1, VTI1A, ALDH4A1, HAUS7, GPER1, OAS1, EIPR1, UBTF, PCBD2, UPK1B, LFNG,
PTPRO, FZD1, MNDA, ASTN2, TTL, ISG15, GEN1, MYCL, VDAC1, MAP2K3, GSTA5, RHBDL2, BCAS3, ATOH8, PUS1, H1-2, MARVELD1, CRISPLD2, SPARC, THOC5, MDGA1, CRMP1, APOM, PRUNE2, PARVB,
ARID3B, NCBP1, ZNF319, PNMA2, MTCH2, PLEKHN1, MYO1C, TIMM10, ATF5, ZDHHC23, NIT2, TRIM66, GLDC, SIGIRR, LAMP2, RGL1, PGM1, RNF208, AIFM2, C3, TST, ODAPH, TUBAL3, JPH2, SNRNP25,
PWP1, WDR77, PDLIM2, PCYT2, SURF2, NACC1, TNC, RARG, NSMF, FRMD5, LAMTOR1, SH3BP5, SMPD1, TENM4, NUDT13, DDR2, EVA1C, LMF2, BOK, BCL7B, PUSL1, UBTD2, TNFSF12-TNFSF13, SLC9A9, PIK3R2,
ACOX2, TNFSF13B, TAPBPL, CTSC, FUCA2, HEXIM2, EXTL2, CCNJL, WDR81, GNPDA2, GMPPA, ICOSLG, PLCL2, BAG2, SLC7A7, PDCD11, CCND1, GJB2, KCNQ3, CPPED1, NUPR1, PADI3, TNIK, BTBD6, MMP16,
PSMD1, PRSS12, RCC1L, SCAMP5, MTFR1, NPL, ACTR1A, ORAI3, TNFRSF12A, PPFIA1, EVA1A, ABHD2, PRICKLE2, THBS2, FIBP, APOBEC3B, HM13, RAB11FIP3, SWSAP1, ITPA, STOX2, PDSS1, ACTN2, SLC22A4, SIVA1,
RWDD2B, NCS1, SLC27A4, PLXNC1, GPS2, CDCP1, BTBD19, DEPDC7, INF2, PSMC4, UBQLN4, ABR, BATF2, ALDH7A1, CACYBP, COPRS, STXBP2, ABCF2-H2BK1, ACOT4, GLIS1, KCTD4, NANS, RRAGC, GRB10, CAVIN3,
UQCR11, XYLB, ARHGDIA, GAS7, LCP1, TIMM13, RELN, ACSF2, RNF125, AMDHD2, RABEP2, LRRC59, MATN3, AURKAIP1, UBE2Q2, ADAM12, TSR1, FABP5, CNTNAP3B, LBH, S100A13, CYB561A3, FAM53A, PARD3, GLIPR2,
IKBIP, GSTA2, GLRX2, PCBP4, PERM1, F8A3, SMARCD1, PSMD14, GUK1, SPNS3, GNAI2, QPRT, TRIP13, PLCB3, ZNF703, MACROD2, PDPN, CYP3A5, MTHFR, SLC28A3, RSU1, MRPL54, GRK5, PLCB4, EEA1,
WASHC3, VAMP5, ACAT1, OGG1, GAREM1, CPTP, H2AC4, ABCA1, TNFSF12, TOR2A, EOGT, UTP4, FJX1, PRR5, SEC61G, UGT1A7, SH3PXD2B, SPTAN1, KBTBD11, KALRN, CTSV, IGFBP4, PLEKHG4, IFI27L1, ATG10,
GALNT12, SLC1A1, MXRA7, TGFB2, CDH6, CYP4F12, H2AC8, NOSTRIN, SAMD10, NOMO2, ENPP1, SHROOM1, CLPTM1L, FAM86B2, CCDC78, ARMC5, HPS1, FOXN3, SCN8A, RTL6, PLPP4, RPS6KB2, FOXC1, NAGK, OAT,
KCNS3, TEX261, RASSF2, RTL8C, WNT7B, RRAS2, NDUFB2, ZNF219, PGAM4, PRELID1, AMIGO3, MRPL12, MAP3K7CL, NOC4L, SLC30A4, NCDN, MRPL52, FNDC1, MIX23, SCFD2, LPXN, BNC1, S100A11, THNSL1, MAP7D2,
PLD6, MAP6D1, UBE2S, IFI27L2, COMMD5, KRT15, LMNA, CASK, SLC60A2, CALR, GLYCTK, PTPRJ, ETV6, SLC2A2, SLC25A43, ANXA2P2, WSCD1, TAGLN3, KCTD3, CCDC137, ZNF334, RETSAT, MNT, SURF6, TMEM130,
TTC38, MTMR2, MPC1, NOTCH2, DPH2, HMOX2, FTCD, SP140L, R3HDM1, LSM3, PPP1R3C, MSRB1, ACSM5, DKC1, TUBA1C, USH1C, OAF, CHST12, CREB3, BRCC3, CXCL2, TUBA8, ILF2, EEIG1, RPS6KA4,
TLE1, DBNL, LOXL1, UROD, VARS1, PLAAT3, ENPP2, DAW1, RGS12, ST3GAL5, ACY1, UNC13B, BCAT2, GYS1, HRAS, SLC12A5, HACD1, CXCL3, THOP1, LHFPL6, HECW2, HSPB2, CACNA2D1, UAP1, TMSB10,
MPG, TPD52L2, ZYX, POLR1A, ARHGAP42, SSNA1, PLCE1, NPTXR, SOCS1, MED27, CD1D, RAB37, MAP4, ABHD17A, PRKAR1B, NOMO3, NRBP1, ABHD5, THBD, CRPPA, ULK4, PSMD2, RPP40, EMC10, ERLN,
SATB2, CORO1B, FBLN5, AADAT, ABCC3, CIAPIN1, APOBEC3G, MAPK13, GRIA3, GPX4, TOMM40, FAM174C, RIN1, PWWP3B, DCBLD2, SRM, RABEPK, JOSD2, MAT2A, ABHD14B, ACOT7, PLXDC2, ZFAND2A, MAP4K4, TRPM3,
KLF16, ANO7, CLSTN2, ECHS1, GSS, EMILIN2, TRAPPC2L, SAPCD2, TLR6, TUNAR, SPRYD4, MICOS10, TPM3, SLC23A1, CNN3, PPIB, PPP1R14B, NECTIN1, SLC2A9, BOP1, TSKU, ALDH3B1, MEMO1, ARHGAP22, EEF2KMT,
PLEKHM1, TEDC1, SMYD2, SLC17A1, BOLA3, SLC17A3, TUBA1B, VPS35L, MTHFD1, MSLN, MRPL28, GSTO1, FXN, DCLK1, RHBDF1, JCAD, USP18, RPS26, PARP3, TXNDC9, PLOD2, DPP3, TSLIG3A, SIRT7, PMM2,
ACP5, CD70, EPDR1, MTCL1, RUVBL2, CAPN15, MMP14, MAP1B, ZSWIM5, TBC1D7, BAIAP2, DNAJC11, CKS2, BMP1, DENND6B, IGFN1, AMPD2, TPGS2, PRDX5, GDAP1, HIBADH, ADGRG1, C2CD2, BCAN, IPO13,
MTG1, AK4, ADI1, SEMA3C, PITPNC1, UQCRQ, NDUFS6, PKP1, GPX1, PAX8, ATP5ME, GPAT4, SLC16A3, ADAMTSL1, RNF128, ZNF668, SLC39A4, AP5S1, PSMC5, AJAP1, U2AF1L4, IFI27, GFRA1, PTBP1, GRIA4,
ACTB, DCBLD1, RIPK1, PYHIN1, TRIM38, LHPP, RNF34, SPATA20, APOBEC3F, BAMBI, SLIRP, AGPAT3, SFT2D2, NUDT3, PPP1R16A, ATP5MC1, TP53BP2, PPP1R37, YKT6, AIMP2, MAMDC2, GALNT5, RIOX1, HARS1, TRIM41,
OLFML2A, SLC35F4, ACAA1, MARCHF2, PFDN1, LGALS1, TTYH3, TM7SF3, FMNL2, ABAT, PCCB, FICD, AP2S1, ADRM1, ZFYVE21, SORCS2, PSPH, MRPL24, FAM174B, HRCT1, PLA1A, PIP5K1C, RPP25, WIPI1, ROR1,
NOC2L, HMGB3, SCG2, EHMT2, PGAP4, PIGZ, ARHGAP28, CD209, KLF13, MCCC1, PDCL3, PDLIM7, ST6GALNAC4, SDF2L1, COTL1, TMEM200A, UNC5D, ABCD1, REXO1, MOB3A, ZNF697, SLC48A1, ICMT, BTBD2, OSBPL11,
ACADM, DPM2, GARIN1A, PFN1, ARPC1B, SNAI2, SMTN, MSRB3, AURKB, SLC2A5, GJD3, SV2B, TRIM14, IFRD2, MAPRE1, ARL2BP, ULK3, MEPCE, SERP2, STIL, SPSB1, PTGR3, TFDP3, GNPTAB, SYDE1,
EFHD2, USP5, HPD, PSMC3IP, S100A2, SMYD3, C1QTNF1, BCAR1, MARS2, ALG3, SIRPB1, SIPA1L3, CGNL1, IMP3, AFF3, ENTR1, RTL8A, ATAD3C, KIAA1549L, MFSD12, BNIP3L, NTM, GXYLT2, SP140, DPP9,
PDIA3, SLC25A22, ADCY9, SNTA1, MTHFS, CLDN2, BICDL1, SLC52A1, CD109, URB2, TUFM, ATP5MF, AQP9, OSBPL6, MRPL17, CGREF1, MAP7D3, ADAMTS2, RECQL4, PNKD, ISM1, FAM171A1, GAPDH, POLR2E, ARHGAP31,
TIMM22, VSTM4, TRMT61A, CXCL1, CNTNAP3C, DUSP3, PRAG1, GGT3P, ALDH16A1, CDH4, IBA57, NID1, RARS1, OGFRL1, BRCA1, RHOU, RECQL, QRFPR, CELSR1, DNAJC30, CALD1, YIF1A, MSRB2, HEXIM1, CCND2,
CMC4, ADRB2, AFF2, CDC42EP4, POLE4, TMEM252, GABBR2, PREP, SLC38A12, SH2B2, SPTBN1, MVP, GGTLC3, MSRA, TRPM8, FBXL19, PTGES, TUBB4A, SERPINH1, COL6A1, FLVCR2, TGFB1I1, VSIR, MGAT2, JPH1,
UGT1A6, CORO1C, SERPINE1, SNX8, GPR137B, TJP2, WDR72, SIRPG, SUSD3, FGGY, CTHRC1, ACCS, NUDT14, MCU, CTSL, ZDHHC12, BOC, LETM1, MEAK7, MAPK11, BCL7C, GGT2P, RFFL, PKM, CNTNAP3,
DTX2, LRRN4, PMPCA, MTERF1, MXD4, EIF4G2, N4BP3, SYNC, SNF8, BMAL1, SQSTM1, CLEC11A, TRIM6, UQCC5, CCNYL1, AKAP12, ETS1, EPS8, BDH1, CHD1L, ANPEP, RASSF8, ABCC10, SETD3, GLB1L,
MAPK12, MRPS2, FHL1, E2F4, CHST15, TEKTIP1, PCDHGC3, ACOT2, APBA2, CARS2, POLR2L, ROGDI, CNTN6, BMP2K, GGT1, NMT2, AP1M1, APOBEC3D, SEC11C, RILP, NSMAF, COX5A, ZNF280B, RNF103-CHMP3, RAPGEF3,
SLC16A9, S100A10, HDHD5, BCO1, S100A6, CAPN12, USP41P, PSMC3, NRBP2, AKT1S1, CTNNB1, MRAS, PPP1CA, MAST3, ATL1, HOGA1, TXN, PSAT1, TMA7B, CFAP68, HAVCR1, HAVCR2, MAF, NYX, ZDHHC8,
TRIM65, LPIN3, ACOT1, CA12, PHYH, TNFRSF14, NEFL, MRPL41, ACO1, DOCK8, FOXC2, TRIM35, UTP14C, TMEM44, SH2B3, CHN1, SLC30A1, WDR4, ZC3HC1, IZUMO4, LAP3, GGTLC1, RAB20, MIOX, GASK1B,
PPIF, UAP1L1, PSMA7, KPNA2, ABCF2, KRT222, ODC1, NOP16, ZNF326, SGCB, NOMO1, QDPR, RPS26P11, EPS15L1, ZNF670, CCDC88B, TRIM62, CAPNS1, UBASH3B, GCSH, NOP56, LDLRAD3, ARPC4, SOCS6, VCAM1,
PHLDB1, FOXP4, PMS2, SEC22B, TENM3, LRRK1, ATAD3B, CELF2, TLN1, PLIN2, PCBD1, BZW1, OLFML2B, PHPT1, PITX2, TSTD3P, CTSZ, PAFAH2, FARSB, OSTM1, PRR7, H2AX, MTFP1, SFXN2, FOSL1,
AK5, NCAM1, SNRPF, ABCB8, FGF1, H2BC13, PRXL2C, ENAH, SLC52A2, EHHADH, COL6A2, ACTR3, LIMS2, CALHM6, SH3GL2, ARPC1A, TPMT, ERGIC1, CFL1, NUDT16L1, TATDN2, STAC, MRPL35, TIMD4, DUSP10,
PSEN2, S100A1, CCDC80, GTPBP8, TLN2, EHD3, CA9, PARP10, DPYSL2, AQP1, CASP8, LEO1, CCDC18, ARMH3, EIF4E3, ZMYND8, ATG7, ZEB2, IL6R, ADAMTS3, HYAL3, RYR3, SLC25A10, CPED1, P4HB,
VAT1, GTF2H3, TMEM126A, ARSB, RCHY1, SLC25A20, XAF1, ZBTB12, RAB38, ABI3BP, IARS1, UBE2L3, AHCY, PDCD5, DOK3, GOLPH3, NHERF1, TPCN2, CDK5, APH1B, SEC61B, RTL8B, SEPTIN9, SDC3, FLOT2,
CCDC92, ENPEP, PHAF1, AJUBA, TG, SERPINA1, RGS19, IQGAP3, LTO1, PRXL2B, GALNT7, DAAM2, MYRIP, PLOD1, PLA2G4C, SLC33A2, SH3KBP1, ESPL1, ZBTB7C, BID, MRPS11, DMGDH, HSD3B7, ASL, TMEM39B,
SH3BGRL3, HSD17B10, NDUFB7, ATIC, UGT1A9, UROS, PES1, TMEM150A, F8A1, GOLGA7B, GAS2L1, UTP14A, SSH3, SSBP1, ABRACL, VNN1, IMP4, DCTN1, ITGB5, ARMC6, ENOX2, TMEM132D, TRIP6, PYROXD2, GTF3C6,
ARSI, ZBTB8A, TXNDC17, ISOC2, ASB9, GSDME, USF2, ZCCHC24, MCRIP2, COMMD4, NOCT, MAPKAPK3, SLC26A1, EFNB2, XKR4, WNT5A, TMA7, KEAP1, ASB2, WSB2, RPS19BP1, MAPKAP1, EIF3B, FLII, R3HCC1,
B4GALT7, ADAM28, CDCA8, PORCN, CCNB1, TPM4, MPZ, ADD1, MPDU1, AIFM1, ITGA5, TRPV3, AK4P3, MARCHF3, REX1BD, LRRC8C, SLC2A6, MYOM3, FIGNL2, RUSC2, CNNM1, PHF23, CDC123, ARHGAP27, GYG1,
COL16A1, PDLIM1, SPOCD1, CABLES1, SHLD2, MYCLP1, FAHD1, STK10, MFSD2A, AHNAK2, PMVK, HDAC10, POC1A, TAX1BP3, NUDT18, ARHGAP1, GLIPR1, NDUFB10, SIRPA, EXOG, MTLN, ZCWPW1, LRP4, DDX41, HNRNPAB,
GLI3, ILK, PNPO, CSTB, DAZAP1, TCTA, FBXW5, SRBD1, DNLZ, CES3, GGTLC2, USB1, MAEA, NEK6, LOXL4, PCDHGB6, CAMK1, SLC60A1, CYP4F2, ESYT1, MLYCD, DOK7, FTL, PSME3, DLGAP1,
SYNCRIP, DAB2, APOBEC3H, GAMT, MICOS13, DECR2, DOK6, ZMYND12, COQ6, ANGPTL4, HGS, TMEM178B, ITGA3, PARD6A, YARS2, ADSL, COPS3, PCNX4, GSTZ1, CRACR2A, TFDP1, CAV1, MRPS23, SIGMAR1, CBLN3,
KCTD10, SPON2, TAF15, POLR3H, CLCF1, ECHDC3, ABCG2, MRPL23, PAG1, PCNX3, FAM107B, LHFPL2, MASP1, RBX1, AFAP1, NFKBIB, LASP1, TINAGL1, UGT1A10, PHYHIPL, ANK1, PKMYT1, DDX49, UNC93B1, TMEM139,
ADH5, SLC25A45, SORBS3, PINX1, RNH1, RBM3, UBE2L5, RASSF4, ZDHHC16, PIGW, GNL3L, CAVIN1, PLPPR5, SHISA9, RWDD4, CORO2B, TMEM214, GCDH, GPR146, MAMLD1, SLC67A1, CTSB, DPEP1, ABHD15, THAP12,
TUBB4B, RIMKLA, MANEAL, NDST1, RAN, SPOP, SLC35C1, WDR13, CEMIP2, MICAL2, MYL6, ECE2, DUSP23, TEDC2, RNLS, ABCC6, ANKRD33B, MRPL18, FOXL1, RNF183, CRYM, TUBA1A, SCARB1, TFRC, SLCO1A2,
NHLRC1, PABPC4, FAM110B, RAI14, F8A2, PRADC1, BCKDK, C1QBP, SNX12, AP2A1, ATOSB, TNFAIP6, MGST1, BTBD1, BNC2, NAA30, ELP6, BEST3, SPTB, FAM20C, DGLUCY, XPO6, GATA6, MOSPD3, DDOST,
NFIX, CAP1, RBFA, SORD, MRRF, TMCC3, ZNF688, RPUSD3, EGLN1, PKDCC, KHK, NAA11, TIMM8B, FGFR1, ST6GAL2, FIGN, MRPL58, RFTN1, SH3GL1, TNFAIP2, ZHX3, PPIA, DUSP6, APRT, NRG1,
SLC24A1, ASS1, TAF13, PLXNA4, ATAD3A, NIBAN2, ENPP3, TADA2A
